Organism: Mus musculus
Source: MSigDB 2026.2.Mm, Mammalian Phenotype Ontology

Members (8):
- Aldh1l1 (aldehyde dehydrogenase 1 family, member L1)
- Aldh1l2 (aldehyde dehydrogenase 1 family, member L2)
- Dhfr (dihydrofolate reductase)
- Folr1 (folate receptor alpha)
- Gldc (glycine decarboxylase)
- Mthfd1 (methylenetetrahydrofolate dehydrogenase (NADP+ dependent), methenyltetrahydrofolate cyclohydrolase, formyltetrahydrofolate synthase)
- Mthfs (5, 10-methenyltetrahydrofolate synthetase)
- Slc25a32 (solute carrier family 25, member 32)

Gene set: MP_ABNORMAL_FOLIC_ACID_LEVEL
any anomaly in the concentration of the vitamin B family member that stimulates the hematopoietic system, is present in the liver and kidney and is found in mushrooms, spinach, yeast, green leaves, and grasses, and is used in the treatment and prevention of folate deficiencies and megaloblastic anemia
Exact source: MP:0011230
